# tanshinone

Organism: Homo sapiens
Source: Harmonizome dataset GeneRIF Biological Term Annotations
Set type: biological term
Association: gene-biological term associations from literature-supported statements describing functions of genes
Measurement: association by literature curation

Genes (18):
- HIF1A (hypoxia inducible factor 1 subunit alpha)
- LRP1 (LDL receptor related protein 1)
- MTOR (mechanistic target of rapamycin kinase)
- PIK3CG (phosphatidylinositol-4,5-bisphosphate 3-kinase catalytic subunit gamma)
- CASP3 (caspase 3)
- RPS6KB1 (ribosomal protein S6 kinase B1)
- NOS3 (nitric oxide synthase 3)
- RPS6 (ribosomal protein S6)
- ERCC1 (ERCC excision repair 1, endonuclease non-catalytic subunit)
- MAPK14 (mitogen-activated protein kinase 14)
- TP53 (tumor protein p53)
- VEGFA (vascular endothelial growth factor A)
- CYP2A6 (cytochrome P450 family 2 subfamily A member 6)
- AQP5 (aquaporin 5)
- AKT1 (AKT serine/threonine kinase 1)
- EIF4EBP1 (eukaryotic translation initiation factor 4E binding protein 1)
- NAMPT (nicotinamide phosphoribosyltransferase)
- PHB1 (prohibitin 1)
